Relations of Homo sapiens RAB30 in curated interaction databases, through Pathway Commons

RAB30 interacts with ACOX1 (IntAct/BioGRID) [PMID 28514442, 33961781]; AGTRAP (IntAct/BioGRID) [PMID 32296183]; BLTP3A (IntAct/BioGRID) [PMID 28514442, 33961781]; CD177 (IntAct) [PMID 21193407]; CDC73 (BioGRID) [PMID 27462432]; CHM (IntAct/BioGRID) [PMID 28514442, 33961781]; CHML (IntAct/BioGRID) [PMID 28514442, 33961781]; COG3 (BioGRID) [PMID 33961781]; COG4 (IntAct/BioGRID) [PMID 28514442, 33961781]; CUX1 (IntAct/BioGRID) [PMID 28514442, 33961781]; D2HGDH (IntAct/BioGRID) [PMID 28514442, 33961781]; DDX39A (BioGRID) [PMID 32393512]; DPH1 (IntAct/BioGRID) [PMID 28514442, 33961781]; DTNA (IntAct/BioGRID) [PMID 28514442, 33961781]; EIF5A2 (IntAct/BioGRID) [PMID 21988832]; F8A1 (IntAct/BioGRID) [PMID 28514442, 33961781]; F8A2 (IntAct/BioGRID) [PMID 28514442, 33961781]; F8A3 (IntAct/BioGRID) [PMID 28514442, 33961781]; HEXIM1 (BioGRID) [PMID 29845934]; HNF4A (BIND) [PMID 14988562]; HTT (IntAct/BioGRID) [PMID 28514442, 33961781]; LLGL2 (IntAct/BioGRID) [PMID 28514442, 33961781]; MEMO1 (BioGRID) [PMID 33961781]; NCOA5 (BioGRID) [PMID 32296183]; PARP1 (BioGRID) [PMID 35013556].
RAB30 interacts with PHLDB3 (IntAct/BioGRID) [PMID 28514442, 33961781]; RAB1A (IntAct) [PMID 22939626]; RABGGTA (IntAct/BioGRID) [PMID 28514442, 33961781]; RANGRF (IntAct/BioGRID) [PMID 28514442, 33961781]; SMAD1 (BIND/HPRD) [PMID 15761153]; TRAPPC10 (IntAct/BioGRID) [PMID 28514442, 33961781]; TRAPPC4 (IntAct/BioGRID) [PMID 28514442, 33961781]; TRAPPC9 (IntAct/BioGRID) [PMID 28514442, 33961781]; UBB (IntAct/BioGRID) [PMID 28514442, 33961781]; USP4 (IntAct/BioGRID) [PMID 28514442, 33961781]; VASP (IntAct/BioGRID) [PMID 28514442, 33961781]; VPS13C (IntAct/BioGRID) [PMID 28514442, 33961781]; XPNPEP1 (IntAct/BioGRID) [PMID 28514442, 33961781].